Compounds and their targets, Probes & Drugs
Organism: Homo sapiens
Each line gives the genes, then the name.

HPGD (biochemical pActivity 4.7); FTL (biochemical pActivity 4.45) -> ML076 Analog
HPGD (biochemical pActivity 4.7); FTL (biochemical pActivity 4.9) -> WAY-382498
HPGD (biochemical pActivity 4.7); RORC (biochemical pActivity 4.65); FTL (biochemical pActivity 4.45) -> WAY-633399
HPGD (biochemical pActivity 4.7); RORC (biochemical pActivity 5.8); ALDH1A1 (biochemical pActivity 4.4) -> PD230045
HPGD (biochemical pActivity 4.75) -> WAY-608119
HPGD (biochemical pActivity 4.75); KDM4E (biochemical pActivity 4.45) -> PD231970
HPGD (biochemical pActivity 4.75); MAPT (biochemical pActivity 4.65); RORC (biochemical pActivity 4.95) -> WAY-344243
HPGD (biochemical pActivity 4.8) -> PD227095
HPGD (biochemical pActivity 4.8); AMPC (biochemical pActivity 6.2) -> WAY-335087
HPGD (biochemical pActivity 4.8); KMT2A (biochemical pActivity 4.85) -> WAY-305238
HPGD (biochemical pActivity 4.8); SMN1 (biochemical pActivity 7.1) -> WAY-321198
HPGD (biochemical pActivity 4.8); TSHR (biochemical pActivity 4.5); FTL (biochemical pActivity 4.6) -> WAY-215206
HPGD (biochemical pActivity 4.85) -> ML149 Analog
HPGD (biochemical pActivity 4.85) -> WAY-646320
HPGD (biochemical pActivity 4.85); AMPC (biochemical pActivity 4.85) -> WAY-341557
HPGD (biochemical pActivity 4.85); CYP3A4 (biochemical pActivity 4.5) -> ETHYL EVERNINATE
HPGD (biochemical pActivity 4.85); FTL (biochemical pActivity 4.25) -> Necroptosis-IN-3
HPGD (biochemical pActivity 4.9) -> PD229897
HPGD (biochemical pActivity 4.95) -> Mebenil
HPGD (biochemical pActivity 4.95); ALDH1A1 (biochemical pActivity 4.55) -> PD226946
HPGD (biochemical pActivity 4.95); CAWG_05553 (cellular pActivity 5.94) -> PD231577
HPGD (biochemical pActivity 5.0); IMPA1 (biochemical pActivity 6.3) -> WAY-312414
HPGD (biochemical pActivity 5.0); LMNA (biochemical pActivity 4.95); KDM4E (biochemical pActivity 4.55) -> CL-423014
HPGD (biochemical pActivity 5.0); RORC (biochemical pActivity 8.35); TSHR (biochemical pActivity 4.8) -> WAY-326081
HPGD (biochemical pActivity 5.15) -> WAY-298643
HPGD (biochemical pActivity 5.15); FTL (biochemical pActivity 4.45); HSD17B10 (biochemical pActivity 4.9) -> WAY-298414
HPGD (biochemical pActivity 5.3) -> WAY-382546
HPGD (biochemical pActivity 5.35) -> PEUCENIN
HPGD (biochemical pActivity 5.35); AMPC (biochemical pActivity 5.3) -> PD227932
HPGD (biochemical pActivity 5.35); FTL (biochemical pActivity 4.4) -> PD226349
HPGD (biochemical pActivity 5.45) -> WAY-354611
HPGD (biochemical pActivity 5.5); ALDH1A1 (biochemical pActivity 5.4); IMPA1 (biochemical pActivity 4.6) -> PD225768
HPGD (biochemical pActivity 5.5); KDM4E (biochemical pActivity 4.55); ALDH1A1 (biochemical pActivity 4.6) -> PD226998
HPGD (biochemical pActivity 5.65) -> PD232639
HPGD (biochemical pActivity 5.7); POLB (biochemical pActivity 4.4); HTT (biochemical pActivity 5.45) -> PD230860
HPGD (biochemical pActivity 5.8); RAB9A (biochemical pActivity 5.45) -> WAY-307421
HPGD (biochemical pActivity 6.0) -> PD231922
HPGD (biochemical pActivity 6.1); SMN1 (biochemical pActivity 4.75); LMNA (biochemical pActivity 4.7) -> PD227536
HPGD (biochemical pActivity 7.26) -> CAY10638
HPGD (biochemical pActivity 7.32); ALDH1A1 (biochemical pActivity 5.62) -> PD082115
